# calcium ion sensor activity

Organism: Homo sapiens
Source: Gene Ontology annotations
Aspect: molecular function
Evidence codes: IBA biological aspect of ancestor; IDA direct assay; IEA electronic annotation; IMP mutant phenotype; ISS sequence or structural similarity

Binding to and responding, e.g. by conformational change, to changes in the cellular level of calcium ions (Ca2+).

Genes annotated directly (8):
- EFCAB9 (EF-hand calcium binding domain 9): enables, ISS; IBA; IEA
- MICU1 (mitochondrial calcium uptake 1): enables, IDA PMID:27642082; IDA PMID:28615291; IDA PMID:32148862; IDA PMID:32494073; 5 more
- MICU3 (mitochondrial calcium uptake 3): enables, IDA PMID:29725115; IDA PMID:30699349; IEA
- EFHB (EF-hand domain family member B): enables, IMP PMID:30481768; IBA
- EFHD2 (EF-hand domain family member D2): enables, IDA PMID:35524157; IEA
- EFHD1 (EF-hand domain family member D1): enables, IMP PMID:26975899; IBA; IEA
- SYT1 (synaptotagmin 1): enables, IBA; IEA
- MICU2 (mitochondrial calcium uptake 2): enables, IDA PMID:28615291; IDA PMID:30699349; IDA PMID:31397067; IDA PMID:32148862; 5 more

Genes annotated directly: enables, IBA (15):
- SYT2 (synaptotagmin 2)
- SYT13 (synaptotagmin 13)
- SYT17 (synaptotagmin 17)
- SYT4 (synaptotagmin 4)
- SYT15 (synaptotagmin 15)
- SYT8 (synaptotagmin 8)
- SYT7 (synaptotagmin 7)
- SYT9 (synaptotagmin 9)
- SYT15B (synaptotagmin 15B)
- SYT11 (synaptotagmin 11)
- SYT6 (synaptotagmin 6)
- SYT3 (synaptotagmin 3)
- SYT12 (synaptotagmin 12)
- SYT10 (synaptotagmin 10)
- SYT5 (synaptotagmin 5)

Identifier: GO:0061891
Parent terms: is a metal ion sensor activity
